Organism: Caenorhabditis elegans
Source: WormEnrichr library Coexpression Predicted GO Molecular Function 2018
Set type: genes predicted for the term from their co-expression with genes already linked to it

Genes (200):
aat-5, abts-3, acr-19, aex-6, aldo-1, amt-2, amt-3, arrd-17, avr-14, avr-15, C01C4.3, cal-2, cal-4, cal-8, camt-1, cat-1, ccb-1, cccp-1, cdk-14, cest-19, cex-2, cha-1, che-7, cho-1, cka-2,
ckk-1, ckr-2, clip-1, cmk-1, cpna-4, cpna-5, daf-37, dat-1, des-2, dgk-1, dhhc-2, dlc-2, dlk-1, dop-1, dop-2, dop-3, dop-5, eat-4, egl-19, egl-21, egl-23, egl-36, egl-47, exp-2, F10E7.9,
F21D12.3, F32D8.15, F43C9.2, F55C10.5, flp-1, flp-11, flp-13, flp-18, flp-21, flp-22, flp-7, flp-9, gar-1, gar-2, gar-3, gbb-1, gbb-2, glc-3, glc-4, glr-5, gnrr-4, gpa-14, gpa-2, gpa-3, gpa-7,
gpc-1, gpcp-1, gst-36, H10E21.5, hif-1, ida-1, inx-1, ipp-5, irk-1, jnk-1, jun-1, kcc-2, kcnl-1, kcnl-2, kcnl-4, kin-2, kin-29, klp-4, klu-1, klu-2, kvs-1, kvs-3, kvs-5, lev-1, lgc-30,
lgc-38, lgc-39, lgc-41, lgc-46, lgc-50, lgc-55, lgc-56, lgc-57, lgc-58, lron-14, M03C11.1, marc-5, mca-2, mec-1, mec-2, mef-2, mgl-2, mgl-3, nac-3, ncx-4, nkb-3, npr-16, npr-18, npr-27, npr-3,
odr-3, pcdr-1, pde-1, pde-4, pdfr-1, pef-1, pitp-1, pkc-2, plc-1, ptl-1, R13D11.4, rab-3, rab-37, rgs-2, ric-4, rnp-9, sad-1, saeg-1, sbt-1, seb-3, sem-4, ser-2, ser-4, ser-7, shk-1,
shl-1, shw-1, slo-2, snt-1, snt-3, snt-4, snt-5, snt-7, sod-4, stn-1, syd-1, tag-180, tax-6, tbc-16, tbc-8, tmc-1, tom-1, tpa-1, trk-1, trp-1, trp-2, twk-17, twk-29, twk-43, twk-7,
twk-8, twnk-1, tyra-2, tyra-3, ubc-17, unc-10, unc-103, unc-104, unc-13, unc-14, unc-18, unc-2, unc-25, unc-36, unc-43, unc-47, unc-49, unc-58, unc-7, unc-77, unc-80, unc-82, unc-9, unc-96, zyx-1

Gene set: metal ion binding (GO:0046872)
